Organism: Homo sapiens
Source: Harmonizome dataset HMDB Metabolites of Enzymes
Set type: metabolite
Association: protein-metabolite associations by manual literature curation
Measurement: association by literature curation

Genes (34):
APOC3 MOGAT2 MTTP APOA5 PNPLA3 APOB PNLIPRP2 PLB1 PNLIPRP1 LIPE PNPLA4 CETP LIPC LIPF SLC27A1 MOGAT3 P4HB MGLL CD36 DGAT2 PNLIP LIPA LPL CPT1B DGAT1
APOA1 CEL LIPG APOE MOGAT1 APOA4 CES1 CPT2 CPT1A

Gene list: TG(22:0/20:2n6/22:5(7Z,10Z,13Z,16Z,19Z))
Link: http://www.hmdb.ca/metabolites/HMDB46703
